Disease: brittle cornea syndrome 2
Species: Homo sapiens
Database: GenCC gene-disease validity submissions
Identifier: MONDO:0013605

Genes (1):
- PRDM5 (PR/SET domain 5): moderate (autosomal recessive, Ambry Genetics); strong (autosomal recessive, Genomics England PanelApp); strong (autosomal recessive, Labcorp Genetics (formerly Invitae)) PMID:21664999 PMID:23642083; definitive (autosomal recessive, G2P) PMID:21664999 PMID:22122778; 1 more
